Organism: Homo sapiens
Source: ChEA3 tissue library, hematopoietic
Content: genes co-expressed with the factor in samples of this tissue

Co-expressed genes (300):
TLX1, PRL, EFNA2, GPR25, RP13-225O21.5, RP11-443C10.3, OR2H1, CDY11P, RP5-884M20.4, SPACA1, NDUFS5P6, RP11-54J7.2, AP000859.4, LL22NC03-24A12.8, RP13-157F18.2, HMGN2P4, OR2P1P, OR7E85P, TCP11X2, FOXE3, MTCO2P15, BRS3, CTD-2503O16.3, BHLHE23, ABHD17AP9,
VTA1P1, CTC-518B2.8, RP11-42L13.3, KRTAP10-3, RP11-799D4.1, TPST2P1, OR10J4, GAGE12E, CUBNP2, RP11-432I13.6, AC087163.2, PRR32, HS3ST6, NRP1, CTD-2503O16.1, RP11-807H22.6, MAGEA5P, RHBDL3, ZNF407, ZNF589, AC087499.7, RP5-884C9.3, RP11-1003J3.1, KRTAP4-12, UNC93A,
OR6C66P, AC015818.6, RP11-421B23.2, XIRP2, KRT18P50, OR8C1P, COX6B1P7, OR2N1P, FGF1, RP1-203C2.2, RP11-357J22.1, OR11K1P, RP11-5P18.3, RP11-348H3.5, AF277315.13, RP11-479G22.7, MTCO2P9, RP11-168J5.2, LIN28AP2, OR5H4P, FOXL2NB, OR8Q1P, AC011155.1, LPL, ARHGEF10,
RP5-1024G6.9, RP11-813N20.2, TRIML1, ANK3, OR10AC1, KAT7, RXFP2, AC104651.2, RPS26P2, HNRNPCL3, ADGRD2, COL8A1, NKX6-1, CACNA2D4, ZNHIT1, RPL3L, RHBDD3, RP11-624J6.2, TUBB8P7, ADGRG7, HOXB8, RP6-60B16.1, CYCSP39, AHR, NCALD,
C22orf31, PANX3, LRRC1, PPM1K, SIX3, DUSP9, ATRX, BCL2L10, RP11-804M7.2, PLK5, OTX2, AC016717.1, OR10J1, OR4A16, GJD2, FRAS1, GPC3, ERVFRD-1, HOXC11, RP11-420H19.3, VN2R10P, PRKAG1, RP11-283C24.2, MTND6P20, OR2AP1,
CD163, EEF1A2, GPC4, AMY1C, DCD, AC079767.3, PRLR, DCDC2C, PI15, EMILIN3, NKX2-2, ADGRA2, CBARP, KRT8P24, AC010980.2, SH2D7, SOX2, RP11-817O13.1, C1QL1, GBX1, C2CD4C, ASB15, OR13C8, HOXC13, SOX14,
TPPP3, CTC-479C5.6, ST3GAL3, RP11-129I12.3, KIF1A, MTND4P19, MOCS1P1, HSPD1P6, RP11-226P1.1, TMPOP1, HOXB9, EMX1, AC131056.6, GPM6A, HEPACAM, COL15A1, COL2A1, PLG, SMIM10L2A, LPAR4, MTCL2, POU5F1, KCNS3, CTC-457E21.5, RP11-237P21.1,
RIOK3P1, TMEM132C, PLCE1, NIFKP7, RP11-449J3.3, OR4A13P, LRRC69, SEL1L2, RP11-178C3.8, FOXP1, EIF4A1P1, SOX21, CAMSAP3, RP11-983G14.2, NPM1P42, GABRA5, OR7E19P, RPL7AP73, RPSAP38, MSGN1, TRAV10, PALM3, HNRNPA1P54, TPTE2P3, RPS26P30,
AC009413.2, IRX3, ENTPD2, RP5-981L23.2, RP4-717M23.2, IFNWP2, COL9A3, SEZ6, SLC11A1, S100A7P3, BTBD7P1, OR2H5P, GDF1, IL31RA, DLL3, KISS1R, SYPL2, ELOCP24, SPATA31C2, ZP3RP, PCSK5, ASPSCR1, FAM184B, ABHD1, SPEM1,
SLITRK4, LHX2, CALHM3, PEG10, ART5, RPS19P1, RFESDP1, LINGO1, RPL29P32, SDS, RP11-64C12.7, AC009237.4, AC018892.8, RP11-505K1.1, RP3-403A15.5, C1QL4, SLC34A2, KRT76, RP4-742C19.12, ADAMTS2, HSP90AB7P, HOXA13, GPRC5B, ABCC8, LAMP5,
DNASE1, MYO10, HOXB1, TMEM59L, DRD3, SYT14, ZNG1C, RP11-313E4.1, EIF3KP3, SHOX, PCSK4, ONECUT2, MAPK15, IFNA4, KB-1517D11.2, RHOV, GCGR, RPL36AP43, LYZ, CNNM2, TNFRSF10B, FGF8, RP11-453N3.7, RPS23P8, ATP5MC1P8,
MT1M, NT5C3B, VAX2, RGS16, LMNA, GSTM3P1, RP11-483E23.10, KRTAP13-2, MAP1LC3A, GOLGA2P7, LINC02914, NEDD9, MARCKSL1P2, NKX2-8, MXRA5Y, RP11-574M7.2, PLRG1, KIF26B, STAC3, SMTNL2, RP11-533K9.3, PTPRU, CENPUP1, TMCC3, VWA1

Transcription factor: LBX1 (ladybird homeobox 1)
